microRNA set: Brain edema
Species: Homo sapiens
Database: miEAA, MNDR precursor

microRNAs (2):
hsa-mir-126 hsa-mir-130a
